# positive regulation of reticulophagy

Organism: Candidozyma auris
Source: Gene Ontology annotations
Aspect: biological process
Evidence codes: IEA electronic annotation

Any process that increases the frequency, rate or extent of reticulophagy.

Genes annotated directly (1):
- B9J08_001611: acts upstream of or within, IEA

Identifier: GO:0140501
Synonyms: positive regulation of autophagy of the endoplasmic reticulum; positive regulation of autophagy of the ER; positive regulation of endoplasmic reticulum autophagy; positive regulation of ER autophagy; positive regulation of ER-phagy
Parent terms: is a positive regulation of macroautophagy; is a regulation of reticulophagy
Regulates: positively regulates reticulophagy
